Organism: Homo sapiens
Source: ChEA3 tissue library, fibroblast
Content: genes co-expressed with the factor in samples of this tissue

Co-expressed genes (300):
RP5-901A4.4, RP11-116K4.1, RP4-665N4.4, AC010132.11, MOGAT1, BCL11B, RP5-878I13.2, RP11-576C2.1, AF186192.5, AC079753.5, FITM1, RP13-210D15.8, AGO1, RUBCNL, RP11-169L17.5, RAB42P1, IGSF1, GTF2A1L, CTD-2049O17.1, UBE2CP3, B3GAT1, FZD3, MBTD1, ZBTB44, RP11-230C9.1,
SCG3, PLCH1, B3GALT1, HELZ, MED12L, AC066692.3, ENO4, SYT4, YWHAZP8, ADGRV1, ZNF732, WNK3, PRKCB, JMJD1C, ZNF813, N4BP2, RALGAPA2, PRKCQ, ELOVL6, GRTP1, HOOK1, ACVR2B, TNRC6B, CFL1P7, VASH2,
FAM124A, PCDHAC2, ATRX, PTPRD, ARHGAP8, FREM2, SORL1, RESF1, EEF1A1P8, BPTF, POU2F1, SET, TET1, DCLRE1CP1, LCK, MAP3K9, GCNT2, CORO2A, KIF21A, STRBP, ATP1B2, NRXN1, CXADR, SINHCAF, AASS,
PREX2, FAM169A, TDRP, FHIP1A, RAB11FIP4, LRRTM3, UNC5D, CHST6, RBM47, ZNF280C, ELMO1, PATJ, TGIF2, EEF1GP8, GRK3, ZNF462, NANOG, USP44, CHD7, SACK1F, RYR2, TERF1, PCDHA10, FGFR2, P2RY1,
DNAH11, PTPRCAP, PLEKHH1, JARID2, TGS1, MAPK4, KLHDC8A, MAP7, L1TD1, TEX15, ZMYM2, PTPN4, GAL3ST3, ANKRD18CP, RP11-163G10.2, ABCB7, KIF5A, PPP2R2B, MYCN, BEND3, ZNF195, GABRB3, ATP5F1AP3, DCP2, ARHGAP40,
ADD2, RIMS2, ESRP1, MYEF2, ZNF121, ITPR2, RP11-9J18.1, TCERG1, PCDH11X, RAB3C, SALL4, PALS2, ADCY1, CTNNA2, HOMER1, STK32A, JAKMIP1, WSCD1, CHST8, GRID2, GRM4, TRIM33, MYO5C, GPM6B, FNBP1L,
CDS1, ATP8A1, SP4, IDH1, PRRC2C, AC008072.1, GULP1, PLEKHA5, IGF2BP1, KCNG3, TRIM71, HMGCS1, VSIG10, TC2N, IL17RD, BRWD1, TIA1, PAPOLG, PPM1E, PTBP2, PHC3, CECR2, AC105342.1, RP11-362F19.2, RPS3AP34,
RP11-466F5.9, OGDHL, TUNAR, NPM1, ENPP7P11, IQGAP2, CRIP3, RPSAP21, ESCO1, SEC14L5, OVOL2, HYDIN, NELL2, RP11-255H23.2, RP11-383F6.1, RPL7P26, KIF21B, UNC13A, SALL2, ALMS1, FLVCR1, DNMT3A, ZNF681, CAMKV, ZFP42,
LRRC3B, RP3-403A15.5, RPL10P14, ATP1A3, UBN2, UGT8, ITPRIPL1, RP11-286N22.8, LIN28A, KDM5B, LIN28B, CPSF2, TPTEP1, VWDE, SNRPN, PAICSP7, POGZ, JPH1, ZNF22, ADCY2, PAIP2B, ADGRG2, AP3B2, ARFGEF3, PRKX,
CRABP1, RP11-77K12.5, ZNF423, ZDHHC15, BEND4, ERC2, RPS11P5, TTC39C, ASH1L, OCLN, ORC2, DGKB, RP11-588L15.1, NR6A1, SNRPGP10, PROKR1, PIPOX, FHDC1, ATAD2B, RPL7P20, ATCAY, TLK1, RP11-40H20.5, ADGRL3, AC004159.1,
PSIP1, SLCO5A1, TRIM24, PANK1, PDE3B, CELF3, NAF1, SERTAD4BP, SFTPB, RPL18AP16, ADAM22, XAGE5, ZNF483, CALN1, CCDC88C, SYP, RP11-3L10.3, HNRNPKP5, GABRD, SLFN13, F11R, HELLS, KANSL1, AC027612.4, RMND5A,
RGS9, SSX2B, LRBA, CCDC169, JADE1, QRFPR, EPCAM, TMEM132B, CRIPTO, USP28, THRAP3, BRCC3P1, MAL2, GPBP1, B3GNT7, HSPA8P20, MRPS36P1, GFRA2, GLP1R, FUT9, ATF7IP, FGF19, KDR, RPL30P5, PTPRZ1

Transcription factor: RFX3 (regulatory factor X3)
